Organism: Homo sapiens
Source: Enrichr library ARCHS4 TFs Coexp
Set type: genes whose expression correlates most with the named gene across public RNA-seq samples
Resource: http://amp.pharm.mssm.edu/archs4

Genes (299):
ACTL6B, ADAM11, ADCY5, ADGRB2, ADORA1, ANKRD1, APBA2, APBB1, APC2, APLP1, ARHGDIG, ARHGEF25, ARNT2, ASPNAT, ASTN1, ATAT1, ATP1A2, ATP1A3, ATP1B2, ATP2B2, ATP6V0A1, ATP6V0E2, ATP6V1G2, B3GAT1, B4GALNT1,
B4GAT1, BMERB1, BRSK1, BRSK2, BSN, C14orf132, CA11, CADM3, CADM4, CALY, CAMK2B, CASKIN1, CASQ2, CBLN1, CBLN3, CCDC92, CDC42EP4, CDH22, CDK5R1, CDK5R2, CELF3, CEND1, CERS1, CLIP2, CLIP3,
CLSTN1, CLSTN3, CLVS2, CNTFR, CNTNAP1, CORO2B, CPLX1, CPLX2, CPNE6, CRIP2, CRMP1, CRTC1, CRYAB, CSPG5, CTIF, CTNNA2, CTNND2, DAAM2, DAB2IP, DCLK1, DCLK2, DCTN1, DIRAS1, DIRAS2, DKK3,
DLG4, DLGAP1, DMPK, DNAJB2, DNAJC6, DNM1, DNM3, DPYSL5, DSCAML1, DUSP8, ENHO, ENO2, EPB41L1, FABP3, FAIM2, FAM131B, FAM168A, FAM219A, FBXO2, FEZ1, FGF1, FXYD6, FXYD7, GABARAPL1, GABBR1,
GABRA6, GABRB2, GABRD, GALNT17, GDF1, GDI1, GGT7, GNAO1, GNG2, GNG7, GPC1, GPR162, GPRC5B, GRIN1, GRIN2C, HCN2, HHATL, HPCAL4, HRC, HSDL1, HSPB7, IQSEC3, JPH3, JPH4, KCNJ10,
KCNJ4, KCNJ9, KCNK9, KCNQ2, KIAA0513, KIF1A, KIF3C, KIF5A, KLC1, KLC2, KNDC1, LGI3, LMTK3, LY6H, LYNX1, MAGED1, MAP1A, MAP1LC3A, MAP4, MAPK4, MAPK8IP1, MAPK8IP2, MAPRE3, MAPT, MCF2L,
MLLT11, MMD2, MRAS, MTSS2, MYBPC3, MYOZ2, MYZAP, NACAD, NAP1L3, NAPB, NCAM1, NCAN, NCDN, NCS1, NDFIP1, NDRG2, NDRG4, NLGN3, NPPA, NPTXR, NRCAM, NRXN2, NRXN3, NSG2, NXPH1,
NXPH3, NYAP1, OLFM1, OLFM2, OLIG1, PACSIN1, PALM, PAQR6, PCDHGB7, PCDHGC3, PCDHGC4, PCSK1N, PDE1A, PDZD4, PHF24, PHLDB1, PHYHIP, PIP5K1C, PKD1, PLEKHB1, PLPPR2, PNMA1, PNMA8A, POPDC2, PPFIA4,
PPP2R1A, PPP2R2C, PPP2R5B, PRKAR1B, PRKCZ, PRNP, PRR35, PRRT1, PRRT2, PSD, PSD2, PTGDS, RAB3A, RAB6B, RALGPS1, RBFOX2, RBFOX3, RCAN2, REEP1, REEP2, RIMS4, RP5-1187M17.10, RPH3A, RTL8C, RTN1,
RTN3, RUNDC3A, RUNDC3B, RUSC2, SAMD14, SCAMP5, SCD5, SCN4B, SCN5A, SEPTIN3, SEPTIN4, SEPTIN5, SERINC1, SEZ6L2, SHANK1, SHC3, SHISAL1, SLC12A5, SLC17A7, SLC22A17, SLC25A23, SLC25A4, SLC6A1, SLC6A17, SLC6A7,
SLC8A2, SNCB, SNPH, SORBS1, SOX8, SP9, SPARCL1, SPHKAP, SPOCK1, SPTAN1, SPTBN4, SRCIN1, STMN3, STX1B, STXBP1, SULT4A1, SV2A, SVOP, SYN1, SYNGR1, SYP, SYT1, SYT11, SYT2, TAFA5,
TERF2IP, THRA, TMEM130, TMEM151A, TMEM151B, TMEM35A, TMEM59L, TNNI3, TNNT2, TOM1L2, TPPP, TRO, TSPAN7, TSPAN9, TSPYL4, TTBK1, TUBB2A, TUBB2B, TUBB3, TUBB4A, USP11, VAMP2, ZBTB47, ZCCHC24

Gene list: CSDC2 human tf ARCHS4 coexpression
